Macrotus waterhousii: curated Gene Ontology annotations
Source: UniProt-GOA
Evidence codes: ISS sequence or structural similarity

mitochondrial inner membrane (cellular component, GO:0005743)
- MT-CYB (Cytochrome b): located in, ISS
